# diaphragm morphogenesis

Organism: Mus musculus
Source: Gene Ontology annotations
Aspect: biological process
Evidence codes: TAS traceable author statement

The process in which the anatomical structures of the diaphragm are generated and organized.

Genes annotated directly (1):
- Gata4 (GATA binding protein 4): involved in, TAS PMID:17643447

Identifier: GO:0060540
Parent terms: is a muscle organ morphogenesis; part of diaphragm development
